# glyoxylate metabolic process (GO:0046487)

Organism: Homo sapiens
Source: miEAA, GO Annotations indirect mature

microRNAs (24):
hsa-miR-1-3p hsa-miR-1180-3p hsa-miR-16-5p hsa-miR-197-5p hsa-miR-21-5p hsa-miR-3132 hsa-miR-3190-5p hsa-miR-335-5p hsa-miR-3606-5p hsa-miR-3622a-5p hsa-miR-376a-2-5p hsa-miR-376a-5p hsa-miR-3926 hsa-miR-409-3p hsa-miR-433-5p hsa-miR-4423-3p hsa-miR-4786-5p hsa-miR-548s hsa-miR-5582-5p hsa-miR-564 hsa-miR-6771-3p hsa-miR-6849-3p hsa-miR-92a-3p hsa-miR-92b-3p
